Organism: Bos taurus
Source: Gene Ontology annotations
Aspect: molecular function
Evidence codes: ISS sequence or structural similarity

Genes annotated directly (1):
- ITPK1 (inositol-tetrakisphosphate 1-kinase): enables, ISS

GO term: inositol-1,3,4,5-tetrakisphosphate 6-kinase activity
Catalysis of the reaction: 1D-myo-inositol 1,3,4,5-tetrakisphosphate + ATP = 1D-myo-inositol 1,3,4,5,6-pentakisphosphate + ADP + H+.
Identifier: GO:0000825
Synonyms: inositol 1,3,4,5-tetrakisphosphate 6-kinase activity
Parent terms: is a inositol tetrakisphosphate kinase activity
